# norepinephrine biosynthetic process (GO:0042421)

Organism: Homo sapiens
Source: miEAA, GO Annotations indirect mature

microRNAs (11):
hsa-miR-1-3p, hsa-miR-10b-5p, hsa-miR-132-3p, hsa-miR-21-5p, hsa-miR-24-3p, hsa-miR-27a-3p, hsa-miR-29b-3p, hsa-miR-335-5p, hsa-miR-591, hsa-miR-92a-3p, hsa-miR-96-5p
